# HP_HYPOTENSION

Organism: Homo sapiens
Source: MSigDB 2026.2.Hs, Human Phenotype Ontology

Hypotension. Low Blood Pressure, vascular hypotension. [https://orcid.org/0000-0002-0736-9199]

Members (133):
AAAS ABCA3 ACAT1 ACBD6 ACE AGT AGTR1 AIP ALB ARSA ASXL1 ATP7A ATRX B2M CASR CAV1 CBL CD4 CD46 CDH23 CFH CFI CHCHD2 CHRNA3 CLCNKB
COL1A1 COL5A1 COL5A2 COQ2 CTSA CYB561 CYP11A1 CYP11B2 DBH DCTN1 DDC DLST DNAJC13 DNMT3A EIF4G1 ELP1 EPAS1 FH FMR1 FOXA2 GBA1 GBE1 GIGYF2 GLI2 GMPPA
GNA11 GSN HADHB HELLPAR HESX1 HEXB HMGCL HSD3B2 IL12A IL12RB1 IRF4 IRF5 KCNJ1 KIF1B KIT KYNU LEP LEPR LHX4 LMNB1 LRRK2 MAX MC2R MDH2 MEN1
MMACHC MMEL1 MRAP MUC1 NF1 NFKB2 NNT NR3C2 NTRK1 OTULIN OTX2 PDE4D POU1F1 POU2AF1 PRDX1 PRKAG2 PROP1 PSAP RAB32 RAB3A REN RET RUNX1 RYR1 SAA1
SCNN1A SCNN1B SDHA SDHAF2 SDHB SDHC SDHD SERPINA6 SERPING1 SFTPB SFTPC SIM1 SLC12A1 SLC12A3 SLC25A11 SLC25A20 SNCA SOX3 SPG11 SPIB SRSF2 STAR TBX19 TET2 TMEM127
TNFSF15 TNNT2 TNPO3 TRAPPC11 TTR TXNRD2 VHL VPS35

Exact source: HP:0002615
